Organism: Xenopus laevis
Source: Gene Ontology annotations
Aspect: biological process
Evidence codes: ISS sequence or structural similarity

Genes annotated directly (3):
- abitram.S (actin binding transcription modulator S homeolog): acts upstream of or within, ISS
- fmr1.L (fragile X messenger ribonucleoprotein 1 L homeolog): acts upstream of or within, ISS
- fmr1.S (fragile X messenger ribonucleoprotein 1 S homeolog): acts upstream of or within, ISS

GO term: regulation of filopodium assembly
Any process that modulates the frequency, rate or extent of the assembly of a filopodium, a thin, stiff protrusion extended by the leading edge of a motile cell such as a crawling fibroblast or amoeba, or an axonal growth cone.
Identifier: GO:0051489
Synonyms: regulation of filopodia biosynthesis; regulation of filopodia formation; regulation of filopodium formation
Parent terms: is a regulation of plasma membrane bounded cell projection assembly
Regulates: regulates filopodium assembly
Child terms with annotated genes: positive regulation of filopodium assembly (2)
